amino acid transport
Homo sapiens, Harmonizome dataset GO Biological Process Annotations 2025

The directed movement of amino acids, organic acids containing one or more amino substituents, into, out of or within a cell, or between cells, by means of some agent such as a transporter or pore. (Gene Ontology, GO_0006865)

Link: http://amigo.geneontology.org/amigo/term/GO:0006865
Set type: biological process
Association: gene-biological process associations from curated gene annotations
Measurement: association by literature curation

Genes (45):
PDPN, SH3BP4, SLC16A10, SLC1A4, SLC1A5, SLC25A29, SLC32A1, SLC36A1, SLC36A2, SLC36A4, SLC38A1, SLC38A2, SLC38A3, SLC38A4, SLC38A5, SLC3A1, SLC3A2, SLC43A1, SLC43A2, SLC6A1, SLC6A11, SLC6A12, SLC6A13, SLC6A14, SLC6A15,
SLC6A16, SLC6A17, SLC6A18, SLC6A19, SLC6A2, SLC6A20, SLC6A3, SLC6A4, SLC6A6, SLC6A8, SLC7A1, SLC7A10, SLC7A14, SLC7A2, SLC7A3, SLC7A4, SLC7A5, SLC7A6, SLC7A8, SLC7A9
